microRNA set: nucleoside binding (GO:0001882)
Species: Mus musculus
Database: miEAA, GO Annotations indirect mature

microRNAs (2):
- mmu-miR-9-5p
- mmu-miR-190a-5p
